Organism: Homo sapiens
Source: miEAA, miRWalk Pathways mature

microRNAs (151):
hsa-let-7a-5p, hsa-let-7b-5p, hsa-let-7c-5p, hsa-let-7e-5p, hsa-let-7f-1-3p, hsa-let-7f-5p, hsa-miR-1-3p, hsa-miR-100-5p, hsa-miR-101-3p, hsa-miR-103a-3p, hsa-miR-106a-5p, hsa-miR-106b-3p, hsa-miR-106b-5p, hsa-miR-107, hsa-miR-10a-3p, hsa-miR-10a-5p, hsa-miR-10b-5p, hsa-miR-1180-3p, hsa-miR-1224-3p, hsa-miR-1226-3p, hsa-miR-1229-3p, hsa-miR-1236-3p, hsa-miR-124-3p, hsa-miR-125a-5p, hsa-miR-125b-5p,
hsa-miR-126-3p, hsa-miR-1260b, hsa-miR-128-3p, hsa-miR-1296-5p, hsa-miR-1301-3p, hsa-miR-1307-3p, hsa-miR-130b-3p, hsa-miR-130b-5p, hsa-miR-140-5p, hsa-miR-146a-5p, hsa-miR-146b-5p, hsa-miR-148b-3p, hsa-miR-149-5p, hsa-miR-151a-5p, hsa-miR-155-5p, hsa-miR-15a-5p, hsa-miR-15b-5p, hsa-miR-16-5p, hsa-miR-17-5p, hsa-miR-181a-5p, hsa-miR-181b-5p, hsa-miR-182-5p, hsa-miR-183-5p, hsa-miR-186-5p, hsa-miR-18a-3p,
hsa-miR-18a-5p, hsa-miR-191-5p, hsa-miR-1913, hsa-miR-192-5p, hsa-miR-193a-3p, hsa-miR-193b-3p, hsa-miR-194-5p, hsa-miR-196a-5p, hsa-miR-196b-5p, hsa-miR-197-3p, hsa-miR-19b-3p, hsa-miR-205-5p, hsa-miR-20a-5p, hsa-miR-21-5p, hsa-miR-210-3p, hsa-miR-215-5p, hsa-miR-218-5p, hsa-miR-22-3p, hsa-miR-22-5p, hsa-miR-221-3p, hsa-miR-222-3p, hsa-miR-23a-3p, hsa-miR-23b-3p, hsa-miR-24-3p, hsa-miR-25-3p,
hsa-miR-26a-5p, hsa-miR-26b-5p, hsa-miR-27a-3p, hsa-miR-27b-3p, hsa-miR-296-3p, hsa-miR-29a-3p, hsa-miR-29c-3p, hsa-miR-30a-3p, hsa-miR-30a-5p, hsa-miR-30b-5p, hsa-miR-30c-5p, hsa-miR-30d-5p, hsa-miR-3176, hsa-miR-32-5p, hsa-miR-320a-3p, hsa-miR-320c, hsa-miR-324-3p, hsa-miR-324-5p, hsa-miR-326, hsa-miR-328-3p, hsa-miR-330-3p, hsa-miR-330-5p, hsa-miR-331-3p, hsa-miR-335-5p, hsa-miR-339-5p,
hsa-miR-340-5p, hsa-miR-342-3p, hsa-miR-345-5p, hsa-miR-346, hsa-miR-34a-5p, hsa-miR-34b-5p, hsa-miR-34c-5p, hsa-miR-361-5p, hsa-miR-363-3p, hsa-miR-374b-5p, hsa-miR-375-3p, hsa-miR-378a-3p, hsa-miR-378a-5p, hsa-miR-421, hsa-miR-423-3p, hsa-miR-423-5p, hsa-miR-425-3p, hsa-miR-425-5p, hsa-miR-4326, hsa-miR-450a-5p, hsa-miR-455-3p, hsa-miR-484, hsa-miR-500a-5p, hsa-miR-503-5p, hsa-miR-504-5p,
hsa-miR-505-3p, hsa-miR-505-5p, hsa-miR-532-3p, hsa-miR-542-5p, hsa-miR-548b-3p, hsa-miR-615-3p, hsa-miR-652-3p, hsa-miR-671-5p, hsa-miR-7-1-3p, hsa-miR-7-5p, hsa-miR-744-5p, hsa-miR-760, hsa-miR-766-3p, hsa-miR-769-5p, hsa-miR-877-3p, hsa-miR-877-5p, hsa-miR-92a-3p, hsa-miR-92b-3p, hsa-miR-93-3p, hsa-miR-93-5p, hsa-miR-935, hsa-miR-940, hsa-miR-96-5p, hsa-miR-98-5p, hsa-miR-99a-5p,
hsa-miR-99b-5p

microRNA set: hsa03040 Spliceosome
